PMC7028947-41416 2019 686 MOESM1 ESM.xlsx-S1 5 DDR SIFT Polyphen 2-Unnamed 12 DDR1
Homo sapiens, Enrichr library Rummagene kinases

Study: PMC7028947
Set type: gene sets mined from supplementary tables of open-access papers
Resource: https://rummagene.com/

Genes (20):
ATM, ATRX, BRCA1, BRIP1, CHEK2, ERCC2, ERCC4, FANCA, FANCD2, FANCF, MLH1, MSH2, MSH6, PALB2, PMS1, PMS2, PRKDC, WRN, XPA, XPC
